# macroautophagy

Organism: Homo sapiens
Source: Harmonizome dataset GeneRIF Biological Term Annotations
Set type: biological term
Association: gene-biological term associations from literature-supported statements describing functions of genes
Measurement: association by literature curation

The major inducible pathway for the general turnover of cytoplasmic constituents in eukaryotic cells, it is also responsible for the degradation of active cytoplasmic enzymes and organelles during nutrient starvation. Macroautophagy involves the formation of double-membrane-bounded autophagosomes which enclose the cytoplasmic constituent targeted for degradation in a membrane-bounded structure, which then fuse with the lysosome (or vacuole) releasing a single-membrane-bounded autophagic bodies which are then degraded within the lysosome (or vacuole). Though once thought to be a purely non-selective process, it appears that some types of macroautophagy, e.g. macropexophagy, macromitophagy, may involve selective targeting of the targets to be degraded. (Gene Ontology, GO_0016236)

Genes (29):
MAPK1 AP3B1 TNF PRKAA1 MAPK3 BECN1 ATG101 MIR204 HSPB8 HTT ATG13 SOD1 NRBF2 ULK1 BLOC1S1 GPSM1 VDR BAG3 HMOX1 HSPA5 APP PRKN PIK3C3 UBQLN1 PEG3
SNCA LRRK2 ATP6AP1 PSEN1
